microRNA: mmu-miR-101b-3p
Species: Mus musculus
Database: DIANA-TarBase v9

Targets supported by HITS-CLIP (278):
Kpna1, Pex19, Exoc4, Dvl2, Dync1h1, Unc50, Uroc1, Camkk2, Nr6a1, Bcl2l1, Ndufa7, Casp8, Tardbp, Ambra1, Zc3h12c, Cxadr, Map3k8, Npepl1, Dgcr8, Mfsd12, Setd5, Snap23, Tstd1, Ptcd2, Mbnl2,
Creg1, Wnk1, Itpripl2, Ptch1, Map3k4, Rsbn1l, Rac2, Nbn, Megf9, Fbxo30, Gusb, Azin1, Ankzf1, Iqgap1, Agl, Agfg1, Zbtb20, Huwe1, Cnot4, Decr2, Ralgapa2, Etfdh, Kif21b, Atg101, Dlg5,
Aebp2, Csrnp1, Ralgapa1, Hipk2, Kat7, Srsf4, Rnf213, Rbm26, Kif2a, Ap3d1, Hsd3b7, Elf2, Mmut, Angptl3, Gys2, Ppil2, Wnt2, Dcun1d3, Oxsr1, Leprot, Cdh5, Pros1, Hycc2, Atxn1, Prep,
Jmjd1c, Sbno1, Gcsh, Pafah1b1, Cyfip1, Syne3, Tfdp2, Cmtm4, Ubr4, Camk1, Qki, Dlgap4, Rnf11, Fbxw7, Tex2, Acap2, Zbtb7a, Cbx4, Nsd1, Rab18, Ubn2, Slc7a8, Fbxo8, Eps15, Cnih4,
Eea1, Tob1, Kdm6b, Llgl1, Herpud1, Cbfb, Fndc3a, Xpot, Fryl, Anks1, Ube2a, Cd9, Pigt, Cpeb2, Ascc3, Fos, Cps1, Lrpprc, Cltc, Irf2bpl, Ccnc, Snd1, Trp53inp1, Apaf1, Marcksl1,
Spred1, Tcf7l2, Eif4g3, Psme4, Otud4, Caprin1, Castor2, Hp1bp3, Pias4, Ranbp9, Ppp4r3b, Zfyve26, Abhd17c, Ywhae, Psmd12, Tm9sf3, Gnb1, Cul1, Slc2a2, Dst, Ddx56, Mepce, Sppl2a, Frs2, Aldh1a1,
C1galt1c1, Xiap, Atp13a3, Med13, Kcmf1, Pfn1, Dolk, Fam98a, Dhcr24, Arid2, Pik3r1, Ddit4, Hsd3b3, Sel1l, Kmt2d, Aspg, Btg1, Rbm27, Sdc4, Btg2, Prkd3, Rin2, Nav2, Hyou1, Tnrc6b,
Pspc1, Rnf38, Itch, Scaf4, Xdh, Mob3b, Dusp6, Gns, F13b, Gabpb2, Aasdh, Kdm7a, Atp6v1a, 5031439G07Rik, Ubash3b, Serinc1, Cep350, Trip12, Cnot6, Trib1, Myrf, Lgals8, Nfe2l2, Psmb4, Hsp90aa1,
Tpp2, C3ar1, Snrnp200, Smurf2, Itga1, Gabarap, Pias1, Ube2o, Ubr3, Ahsg, Cdyl, Cdipt, Erbin, Mafg, Brd2, Zcchc2, Zfp800, Zwint, Fam50a, Gcn1, Rab1a, Rap2c, Apob, Evi2, Slc22a1,
Hipk1, Crebrf, Yipf6, Exosc10, Mcl1, Zfand5, Rpn1, Sowahc, Tmem214, Dnmt3a, Pitrm1, Enc1, Sik1, Elof1, Nxt2, Klf6, Dock4, Baz2b, Pura, Ttc17, Apoh, Mrtfb, Tgfbr1, Aadat, 2510009E07Rik,
Iffo2, Hc, Dusp1, Syncrip, Mef2d, Cdk17, Prrc2c, App, Uhmk1, Mgam, Piezo1, Dgkd, Mgat5, Fn1, Smarca4, Gsr, Lpxn, Vcam1, Akap13, Nacc2, Ttbk1, Slc17a9, Cmtm6, Abr, Rfx1,
Snn, Ipo7, Zbtb33

Targets supported by HITS-CLIP, qCLASH (2):
- Clpx (caseinolytic mitochondrial matrix peptidase chaperone subunit)
- Ing3 (inhibitor of growth family, member 3)

Targets supported by qCLASH (10):
mt-Nd1, Rpl3, Lrba, Snx27, Cdk8, Tmem38b, Pabpc1, Derl1, Nf1, Mars1
